Relations of Homo sapiens RTN2 in MSigDB transcription factor motif sets, through Pathway Commons

RTN2 has its expression controlled by CRX; HAND1; HNF4A; LEF1; MAZ; PAX5; PPARA; REPIN1; SP1; TFCP2.